# METHOHEXITAL SODIUM

Organism: Homo sapiens
Source: Harmonizome dataset DGIdb Drug Targets 2026
Set type: drug
Association: protein-drug associations by data aggregation and curation
Measurement: association by data aggregation

Genes (16):
- GABRQ (gamma-aminobutyric acid type A receptor subunit theta)
- GABRG1 (gamma-aminobutyric acid type A receptor subunit gamma1)
- GABRE (gamma-aminobutyric acid type A receptor subunit epsilon)
- GABRD (gamma-aminobutyric acid type A receptor subunit delta)
- GABRB3 (gamma-aminobutyric acid type A receptor subunit beta3)
- GABRB1 (gamma-aminobutyric acid type A receptor subunit beta1)
- GABRG2 (gamma-aminobutyric acid type A receptor subunit gamma2)
- GABRP (gamma-aminobutyric acid type A receptor subunit pi)
- GABRB2 (gamma-aminobutyric acid type A receptor subunit beta2)
- GABRG3 (gamma-aminobutyric acid type A receptor subunit gamma3)
- GABRA4 (gamma-aminobutyric acid type A receptor subunit alpha4)
- GABRA6 (gamma-aminobutyric acid type A receptor subunit alpha6)
- GABRA3 (gamma-aminobutyric acid type A receptor subunit alpha3)
- GABRA5 (gamma-aminobutyric acid type A receptor subunit alpha5)
- GABRA2 (gamma-aminobutyric acid type A receptor subunit alpha2)
- GABRA1 (gamma-aminobutyric acid type A receptor subunit alpha1)

Link: https://dgidb.org/results?searchType=drug&searchTerms=METHOHEXITAL SODIUM
